Gene list: Psoriasis
Species: Homo sapiens
Database: Harmonizome dataset DisGeNET Gene-Disease Associations
Description: A common genetically determined, chronic, inflammatory skin disease characterized by rounded erythematous, dry, scaling patches. The lesions have a predilection for nails, scalp, genitalia, extensor surfaces, and the lumbosacral region. Accelerated epidermopoiesis is considered to be the fundamental pathologic feature in psoriasis. (Experimental Factor Ontology, EFO_0000676)
Link: https://www.disgenet.org/browser/0/1/0/C0033860
Set type: disease
Association: gene-disease associations curated from genetic association studies
Measurement: genetic association by data aggregation from genome-wide association and other genetic association studies

Genes (1203):
LAG3, TLR8, SPRY2, SLC9A8, CYP2B6, TANK, TIMP3, ITGAE, ACAD8, PPBP, NR0B2, DUSP1, FGF23, CYP3A4, WNT7B, TSLP, GPX1, ACE2, TNFSF10, NOTCH4, TACC2, IFI16, OSCP1, CXCL11, ZNF365,
VCAM1, SCN7A, ELMO1, SLC25A20, ZC3H12C, AKR1C3, TMED7, GPR183, IL13RA2, CEBPD, PTEN, CTSG, CDK5R1, FGF7, CXCR4, RMI2, CD38, TNFSF13B, EZH2, CD19, BMP6, RABEPK, TGFB1, JUNB, CASR,
CKLF, LPAR1, XBP1, CCL7, S100A1, MMP19, IARS1, DMKN, TNFRSF11B, BRD4, BTRC, TXK, CYP2C19, ST6GAL1, CYLD, ADA, PRKCZ, S100A4, PPARD, MMP8, SHBG, TNFRSF10B, CSF3, CTLA4, PRORP,
CASP3, FGF2, SPMIP7, PIAS4, IL13RA1, CD59, CCL22, SERPINB3, ELOA, S1PR1, NHERF1, MUL1, PTX3, INS-IGF2, NTS, IL20RA, DUOX1, SCUBE1, ADAM17, PI3, PHB1, HSPB1, PRKRA, CAV1, SAA1,
AP5B1, UBE2N, ACKR2, TAL1, CRNN, RIPK4, CARD9, FZD8, LEP, ANGPT1, F3, COMT, APP, SOCS3, CX3CL1, GLIS1, TTC7A, IL27, OAS2, THADA, EHF, IVL, ATG5, CCL27, KLK7,
IGF2, ANXA6, AIMP2, TSC22D3, ERAP1, GSTP1, NFKB1, HLA-DMA, PDE4D, FZD2, GPR15, STAT4, ADIPOQ, BSN, ZNF831, CHST8, ESR2, IFNAR1, HLA-A, CXCL16, ADCY7, CKAP4, FOXO1, KRT17, SLCO1B1,
ITGAX, AHR, POU5F1, TNFRSF13B, CD6, C4A, IL15, ANKRD30A, AKT1, KSR1, CD86, ORM1, CCL3, CARM1, NR4A3, SH2B3, SLCO1C1, SIRT1, CD1B, CDKN2A, HSP90AA1, IL36B, AURKA, TXNRD3, ZNRD2,
AKR1B10, LORICRIN, COX8A, ACOT8, IL31, FABP1, CD24, CLU, JAM2, SLC52A1, PLA2G7, COG6, OR2AG1, ATXN2L, SDF4, SULF2, HBEGF, SLC22A1, CD14, HPSE, F2RL1, CLDN3, TAFAZZIN, JAZF1, RUNX3,
ZNF750, RELA, SLC22A4, MIB1, IFNB1, MYDGF, ID1, PRDM1, FLNB, IRGM, PLCD1, SERPINB4, TRIM32, FGF21, PSORS1C1, RNF114, MUC1, CTSV, CRABP1, ZFP36, ARG1, MMP10, IL12A, IL33, SPATA2,
IFI6, ISG15, SEMA6A, HCG22, EGR1, TP63, FLT1, CD40LG, KRT7, RENBP, SP140, SOCS1, PCLAF, LYVE1, IL1A, LHFPL6, KLF13, BACH2, SMN1, ARMH1, HLA-DRB1, CD28, TNFSF15, VPS51, KPLCE,
KLLN, BAIAP3, OPTC, QTRT1, CRP, EFEMP1, TRPV1, GSTM2, C5AR1, GALR3, CD84, SMCP, CDCA5, BTNL2, EMP1, TPM1, PF4, VIP, POTEF, LCN2, NOTCH1, IL32, SATB2, CDKAL1, MAPK14,
PRKCB, MOCOS, IL26, CD27, TCF19, IFI27, DNAJB4, CYP2D6, OSMR, AREG, MTOR, TRPC6, USP2, S100A12, CRB1, CD200, MASP2, MMP12, MALT1, LOC102724023, CCNB1, EIF2AK1, RUNX1, NGF, KIR3DL1,
RARRES2, INAVA, POLI, MDM2, ALDH2, UBE2L3, CREM, BLOC1S2, FAS, GLP1R, DEFB103B, LOXL2, PNISR, HLA-DQA2, SHARPIN, FFAR2, MYRF, GZMB, PPARA, HSPA1A, QPCT, REV3L, NCKAP1, KLK8, USO1,
MMP9, WNK1, CXCL5, PIK3CG, CLCN6, FLG, ALOX15B, IL17D, JAG1, TNFRSF1A, BMS1, RASIP1, NFATC2, MCHR1, IFNGR2, ACACA, MAPKAPK2, RBM45, YDJC, PTPN22, CRHR1, OLR1, GNA12, BLTP1, TP53,
S100A8, CLEC7A, S100A7A, GEM, SCRN1, NAP1L1, RNF19A, SOST, AQP1, SAA2, S100A2, MGAT5, JAK1, TLR7, BIRC2, AMH, CS, LGALS3, IL24, AGER, OLIG3, ETFA, SMAD3, HLA-G, CBLL2,
ANTXR2, USP49, CLEC16A, CXCL10, KRT14, DEFB104B, MUC16, ABCC1, SOD3, FGF19, MT-CO2, IL36G, LILRA3, ENTPD1, GSTT1, ELANE, HLA-C, SEC14L2, DMXL2, FZD5, GRN, CD274, ADGRL2, SPINK5, UGT8,
IL17RA, STK40, RNF7, CDK4, IL6R, SERPINA1, TNFRSF8, RARA, PLXNB2, OXA1L, OPN4, DEFB104A, MGST2, TAGAP, EDA, PGR, ACD, VDR, CXCR1, TAP1, PDE3A, EPAS1, LOC105375355, IGH, CCR5,
TIMP1, IGF1, PLA2G2A, CXCL9, SETD1A, CCKAR, S100A14, TBCC, CCR2, OPRM1, ACE, FASLG, IFNG, UBAC2, TNFRSF4, LCE3C, NFATC1, IL20RB, MBL2, KLK5, NANS, REN, NME1-NME2, PTPRN2, FOXP3,
CP, CACNA1A, SUMO4, CD47, GZMA, PLG, TLR4, CCK, KDR, GPR160, CAMP, CRK, GPR35, KIR3DL2, NOTCH2, CYP2E1, CCL21, MED15, IPMK, APOB, ASAP2, R3HCC1L, C16orf82, APOA1, NLN,
IL38, KRT16, SERPINB2, C17orf67, TRIM65, SEMA3A, ICAM5, RARRES1, DAP, CTNNB1, NTSR1, HMOX1, ISG20, F9, HLA-E, NTRK1, CD163, PGF, NES, DEFB4A, KLRC1, HLA-DQB1, IL12RB1, CHRNA4, NME2,
SLC38A1, IRAK1, SYT1, ZC3H12A, SLC12A8, MCAM, CNR1, TAT, PRDX5, ADH1B, NCOA5, MRC1, LNPEP, TPM2, TES, NHS, LRP6, IL2RA, ELAPOR2, PDC, LGALS1, STAT3, AIM2, EPHB2, ACKR1,
LURAP1L, NLRP3, GAL3ST2, PUS10, FOSL1, CCL5, LOC102724971, SPHK1, LTA, FCN2, PDPN, FURIN, SON, C4B_2, FOXC1, HNRNPA1, MME, HSPA1B, MTX1, GSTK1, PARP1, TSPAN14, PPARG, TLCD3B, REL,
ALB, SPP1, IL22, FN1, CMKLR1, GOT2, TFIP11, IL3, MGMT, TNFRSF12A, POLDIP2, ALOX15, NXF1, PSAP, EBI3, IL17A, SLPI, NR5A2, LYNX1, PDZK1IP1, OSM, FABP7, NOD2, CD93, CST6,
MYOM2, CRH, IRF3, CYP27A1, QTGAL, CAVIN1, SNAI1, NOS3, LOC102723407, TRIM27, BANK1, IL1RAP, ANKRD55, IL17F, KLK1, MAPK8, ID4, ZGLP1, VASH2, PROK2, GGH, TNFRSF11A, CX3CR1, WDR11, SDC1,
YWHAZ, IL18R1, SLC9C2, BCL2, HPGDS, ZNF816, IL1R1, PRL, THBS1, SPTLC2, CYP2S1, CEP43, PSMD9, IL1B, DHFR, PKD1, NXT1, PDE4B, LANCL1, MAPK9, PTPN1, BTG3, CYBB, CDC6, KLRC2,
CSTA, TRAIP, CHI3L1, DCTN6, HSPA14, GAPDH, GRHL2, ARHGEF2, IL10, NME1, GNLY, TRIB3, IL36RN, SERPINB8, GATA3, ZNF816-ZNF321P, IL17B, GORASP1, FLT3, PLA2G1B, HLA-DOA, GSK3B, IL18, RTL1, TREX1,
CASP1, VNN1, PZP, NEDD8, JUND, CCL20, CD69, TEPSIN, C3, ADRA1B, NAA16, LINC02210-CRHR1, IL36R, POMC, CCL4, BMP4, AQP3, DNMT3A, AP1S3, SLC22A5, SMN2, FNBP1, WNT10B, NLRP1, FCGR2A,
HLA-DQA1, DLAT, CLMN, MYT1L, KIR2DL5A, LCE3D, ERAP2, TREM1, F13A1, COPE, TGFA, IL12B, SUB1, PDE4A, ZMIZ1, KPRP, LRRFIP1, ADCYAP1, CARD14, SERPINB1, HLA-DMB, CCND1, VNN2, TCF7L2, AKR1C1,
FYCO1, IL22RA1, TYR, IL17C, EIF4E, TPO, PIK3CD, B3GNT2, SELE, TLR6, GH1, CAT, SMAD2, POMP, HAX1, IL9R, PLAT, CPEB4, IL37, EXOC2, ARPC4, PDE7A, ALOX12, KRT10, LRRK2,
RAD50, IRF5, GLYAT, EGFR, IL15RA, TSPAN31, CFB, RIPK1, CALML5, IFIH1, CD1C, CD34, ITGAL, DNASE1, PDCD1, MICA, ANGPTL6, MRPL28, SCLY, IKZF3, ATXN2, SLC60A2, SLURP1, STAT2, FUT2,
SERPINE1, IL23A, CXCR2, EDIL3, LRP5, CYP24A1, RPE65, SUCO, CD68, TCF3, SPHK2, EDN1, NFKBIA, RNASE7, CXCL8, TNFRSF14, AOC3, PSMD7, RPS6KB1, TNFSF11, CD79A, ITPRID1, PGLYRP3, CCN1, KHDRBS3,
IRF2, ELOVL6, FAM177A1, TNIP1, DEFB103A, LMO4, GIPC2, EGF, TNFRSF13C, NPEPPS, FOXA1, FNDC3A, PLA2G10, DONSON, IL12RB2, SYNGR1, NRIP1, NR4A2, NFKBIL1, KIR2DS1, TNFSF12-TNFSF13, FOSB, STK11, MAPK3, CLC,
IL19, IFNL1, TNFSF12, ACTA2, TAP2, HTR1A, DEFB4B, GJB2, TREX2, TRIM21, NAT1, RBP4, WLS, S100A9, TIPE2, NKD1, TET2, TICAM2, TAC1, PGLYRP4, CCR4, MSMO1, FLT4, SUGP1, REG1A,
KCNH7, CTSL, MYPN, ATG16L1, CA2, GCG, PTH, STX1B, MYD88, CD1D, PGLYRP1, PRELP, NAPSA, ANPEP, HOXA5, AZI2, POLR2G, NAT2, GART, PIK3CA, TMEM258, SEMA4D, LRRC43, CXCL1, DDX39B,
GPR15LG, ECM1, RIGI, PLB1, NFATC4, GPX4, PTPN11, RYR1, RPS26, CCL19, ATP5F1A, RBP1, ESR1, TAS2R13, LYN, HRH4, AMOT, FAM20B, PTTG2, IL17RD, PCSK9, SMAD7, FOSL2, SKAP2, CDKN2D,
CCN2, RGS6, MFAP1, IL22RA2, CDK5, SERPINF1, FCGR3A, NAA25, ANGPT2, ACTB, INSRR, NAGLU, APOE, COMMD3-BMI1, SLIT3, BCAP31, PIPOX, ZC4H2, FCGR3B, SFRP4, ZNF148, SLC12A9, MARCKSL1, PRKN, APRT,
MIF, PPP6C, OPRK1, FIBP, SLC6A4, CCHCR1, PAK5, LCE3B, BDNF, KLK11, CYP1A1, WDHD1, PPIG, HCAR2, ASIP, S100B, FGD5, MXRA7, RPS6KA5, VEGFA, KYNU, MAVS, AOC1, RPA1, TNFAIP3,
UVRAG, IL21, CCR10, PWP1, TLE1, TLR1, SBNO2, PSORS1C2, HMGB1, NT5E, ADAM33, PARK7, IL4, BPTF, HSPB3, CAST, PLAAT4, PTPN6, TGM5, RDX, SETMAR, GPRC5A, ADAMTSL5, ELN, SELP,
SCARB1, DBH, CAPN1, MTHFR, TLR9, DEFB1, RAVER1, PRKCQ, NR1I2, IFNLR1, TAB3, CDSN, WT1, EBNA1BP2, RIC8B, CCL2, DKK1, CPQ, MST1, SPINK7, RPSA, BTD, NPSR1, BCL10, AKT3,
CRHR2, SOD2, PCNA, CCL4L2, CXCL12, TGM2, HLA-B, CFH, GRAP2, IL9, DPP4, TRMO, ETS1, NPPA, CD1A, DAG1, HAT1, NF1, CSF2, IL17RC, FOS, LAMP1, TNNT1, CCL4L1, MOK,
SH3BP4, STS, WNT5A, FANCE, CDH13, STAT6, TEK, HP, APLN, CSMD1, BST2, EHMT1, P2RX7, ABCG2, TIMP4, CDKN2B, MMP2, TNFRSF6B, PPP3R1, MAPK1, UBASH3A, PRO2268, CXCL2, PTGS1, DENND1B,
FPR2, ANXA2, ATN1, STAT1, RAB40B, STAB1, SMUG1, IFNA1, CTSB, KIR3DS1, TNFRSF17, CDKN1A, LMTK1, PLCL2, SOAT1, JAK2, SLC2A1, CDK2, NCAM1, HSPB2, GSTM1, CETN1, MKI67, MBTPS1, IL13,
PTPRC, HTR2A, PLAU, MNAT1, PRR9, KEAP1, CCRL2, PPP2R3C, TNFSF8, SPRED1, SFTPD, ITGAM, ACO1, TBK1, HES1, FBXL19, ANXA1, CCL17, HIPK1, ENG, GATD3, BSG, COPS5, CCR6, NFE2L2,
NXPE1, UQCR10, AGT, CCR1, ITLN1, TRAF6, POSTN, SRF, IL6, ERN1, SIRAL2, IL23R, S100A7, IGF1R, SLC7A9, SUOX, HDAC7, CD244, CADM2, IL21R, BCL3, TRAF3IP2, JUN, SYNE2, KLK6,
CALCA, NBAS, GABPA, TGM1, PCDHGA12, LCE3A, GCHFR, IL20, LYZ, PSMB8, CD40, TCAIM, IL16, HLA-DRB5, NRP1, IL1RN, DUT, CMC1, AGTR1, ITGB2, SELPLG, HSPD1, RETN, SLCO6A1, ROBO3,
FOXO3, NR1H3, ABCB1, PIK3IP1, ADCY3, SEA, PTPN2, CD226, HTR3A, NAT9, PKIG, C1orf141, HLA-DPB1, ACR, MC1R, IL7, ZFYVE16, CYP27B1, ACOT13, GRHL3, BMX, CCR7, HIF1A, TNFRSF9, SLC39A11,
C4B, TLR2, CAMK2G, REG3A, ICAM1, TNF, TMED7-TICAM2, IFNA13, GCKR, FABP4, CXCR3, CASP5, PIK3CB, GRIN1, LPA, RPTOR, IKBKE, SOX9, PSMB9, IL4R, AHCY, TNXB, TYK2, CFL1, IL2,
SLC17A5, DDX39A, NRTN, PTTG1, CBLIF, ZPBP2, CCKBR, CNTN3, CTSS, BMI1, PECAM1, AHSA1, NOS2, SLC25A5, SNRNP70, NDFIP1, TNFRSF1B, PON1, DGCR8, TGM3, IL25, CXCL17, NFKBIZ, TFPI, RNF145,
IRF1, GJA1, ISYNA1
